Organism: Rattus norvegicus
Source: Gene Ontology annotations
Aspect: biological process
Evidence codes: IBA biological aspect of ancestor; IEA electronic annotation; ISO sequence orthology

Genes annotated directly (4):
- Gpat2: acts upstream of or within, ISO
- Gpd1: acts upstream of or within, ISO | involved in, IEA; IBA
- Gpd2: acts upstream of or within, ISO | involved in, IEA; IBA
- Gpat3: involved in, ISO

Genes annotated directly: involved in, IEA (6):
- Gk (glycerol kinase)
- Gk2 (glycerol kinase 2)
- Gpd1l
- Gpd1l2
- Gpd1l3
- Gykl1 (glycerol kinase-like 1)

Further genes annotated to more specific terms (3):
Gk5, Slc25a35, Pck2

GO term: glycerol-3-phosphate metabolic process
The chemical reactions and pathways involving glycerol-3-phosphate, a phosphoric monoester of glycerol.
Identifier: GO:0006072
Synonyms: glycerol-3-phosphate metabolism
Parent terms: is a alditol phosphate metabolic process
Child terms with annotated genes: glycerol-3-phosphate biosynthetic process (5); glycerol-3-phosphate catabolic process (4)
